# G13 Signaling Pathway(Mus musculus)

Organism: Mus musculus (genes given as human orthologs)
Source: Harmonizome dataset WikiPathways Pathways 2014
Set type: pathway

Genes (35):
- RPS6KB1 (ribosomal protein S6 kinase B1)
- RHPN2 (rhophilin Rho GTPase binding protein 2)
- TNK2 (tyrosine kinase non receptor 2)
- PIK3CD (phosphatidylinositol-4,5-bisphosphate 3-kinase catalytic subunit delta)
- CFL1 (cofilin 1)
- IQGAP2 (IQ motif containing GTPase activating protein 2)
- IQGAP1 (IQ motif containing GTPase activating protein 1)
- LIMK1 (LIM domain kinase 1)
- PAK3 (p21 (RAC1) activated kinase 3)
- PIP4K2A (phosphatidylinositol-5-phosphate 4-kinase type 2 alpha)
- PIK3CB (phosphatidylinositol-4,5-bisphosphate 3-kinase catalytic subunit beta)
- GNA13 (G protein subunit alpha 13)
- ROCK2 (Rho associated coiled-coil containing protein kinase 2)
- ARHGDIB (Rho GDP dissociation inhibitor beta)
- DIAPH1 (diaphanous related formin 1)
- MYL1 (myosin light chain 1)
- CIT (citron rho-interacting serine/threonine kinase)
- CFL2 (cofilin 2)
- MYBPH (myosin binding protein H)
- PKN1 (protein kinase N1)
- ROCK1 (Rho associated coiled-coil containing protein kinase 1)
- WAS (WASP actin nucleation promoting factor)
- PIK3R2 (phosphoinositide-3-kinase regulatory subunit 2)
- RTKN (rhotekin)
- MAP3K4 (mitogen-activated protein kinase kinase kinase 4)
- ARHGEF1 (Rho guanine nucleotide exchange factor 1)
- PPP1CB (protein phosphatase 1 catalytic subunit beta)
- RAC1 (Rac family small GTPase 1)
- PFN1 (profilin 1)
- ARHGDIG (Rho GDP dissociation inhibitor gamma)
- MAPK10 (mitogen-activated protein kinase 10)
- SRA1 (steroid receptor RNA activator 1)
- RHOA (ras homolog family member A)
- SH3RF1 (SH3 domain containing ring finger 1)
- PIK3CA (phosphatidylinositol-4,5-bisphosphate 3-kinase catalytic subunit alpha)

Link: http://www.wikipathways.org/instance/WP298_r79200
